Organism: Saccharomyces cerevisiae
Source: YeastEnrichr library GO Cellular Component 2018
Set type: genes annotated to a Gene Ontology cellular component

Genes (1062):
AEP3, MRPL4, RSM18, MRPS8, GPI18, MSS1, ATP18, YJL070C, ATP25, FMP48, COA6, OGG1, PRP31, PAM18, TDA5, ADK2, AIM9, CPR1, PPT2, MRPL40, IBA57, GUF1, RMA1, FUN30, EXO5,
GLN4, MSC1, ATP17, ENO2, NEW1, AIM18, MRPL1, PRD1, ATO2, NTH2, MRPL28, LYP1, ISM1, TIM10, GDH3, MIX14, MRPS28, ULS1, NEM1, ARG3, AUS1, MRPL7, MRP17, MRPL16, ECM10,
SPF1, RPM2, ECM31, LYS4, ALA1, SFA1, PTP1, MST1, VMS1, GND1, TAR1, MRPL19, PFK1, OMA1, BIR1, SMC6, ERV2, AI3, GEM1, PET8, TCD2, SRL4, CYC1, OLI1, CLD1,
MTO1, AIM23, DCS1, MIX23, CUE1, CBP4, ILV2, YLH47, ZIP2, FMP25, POR1, DLD3, TIM22, WAR1, MRPS18, TSC13, LEC1, MLP2, TIM50, TIM8, HXK1, CIR2, BEM2, SAM35, MRM1,
COX5B, CBP6, SAP4, OXR1, FUS2, UFD4, MEF2, WWM1, AIM26, MRPL20, HOL1, TOM70, BNA3, IFM1, CBT1, FLX1, RDL1, MRPL17, CRD1, IRA2, SWS2, YRF1-7, CIR1, COX10, ADH3,
CAN1, FYV4, SDH5, LIP5, MMR1, YPT7, SMT1, AAC3, VPS21, GLT1, FMP32, TDH2, RPB2, AIM24, CYC3, MDS3, CDC8, GIS1, AYR1, SEC63, MRP13, UGO1, DDL1, TFA1, ODC1,
OSM1, MAS1, MRX1, CBP2, TIM11, MRPL11, MMT1, MGR1, ATP5, ALT1, GUS1, AFT2, FMP49, MLH1, YER181C, QRI7, OAF3, BTS1, LYS20, YHB1, COX17, YSP2, MSW1, QCR2, SLM5,
CMC1, CAB5, NTA1, POS5, TFC3, FBA1, AIF1, MRPS17, HFD1, LDB16, MIR1, SIR3, YIL055C, GTT1, LAT1, ACH1, PUS4, BCS1, ATP11, PST2, NDE1, QCR7, GYL1, MTF1, MRPL25,
AI4, MSB1, REX2, TOM22, TCB3, SNL1, IML2, SCO1, RCF1, DOP1, MRPL15, OAC1, PTC7, JEN1, ATP3, FMP42, YDL086W, SEN34, MET13, YPT1, FLC3, VPS68, YKT6, RSM28, PIL1,
GTF1, TOS4, PET117, TEF4, MTF2, QCR6, CEM1, MRF1, CYM1, YDR514C, TDH1, RAD30, FPR1, SPT6, SLM1, EMP65, BI2, MSD1, TIM54, MIC60, SNQ2, TEF1, BXI1, RAD50, FAS1,
MSE1, CBP3, RRG8, TEF2, TPS2, SFC1, MRX12, YEA6, SSA2, FMP27, PAM17, GPD2, NAM2, FMP23, MTC3, SED1, NDE2, PGC1, BNA4, COQ6, MSS116, SMF2, HTD2, MXR2, COR1,
ATP14, RPL40B, QCR8, YKL070W, MSK1, GGC1, BI3, CDC9, AEP2, SDH6, TDH3, PET122, GRS2, RPS18A, CCA1, LAM6, SPP382, CBS1, MRPL9, YKR005C, GTT2, MRPS16, COX16, REV3, COQ10,
PUT1, FAA2, STT4, MIX17, AI2, TOM5, YLR419W, PGI1, SEC4, TOM20, TCB1, MRPL36, PKP2, ATP1, MZM1, DIA4, MMM1, CCP1, FMP30, PET54, PRE6, MSS18, CTP1, AAG1, GEP4,
ETR1, GEP3, AIM36, LMO1, GEP5, PEP4, MRPL44, ATP8, GDS1, ERG6, DIN7, YRO2, VPS15, RNA14, DSS1, COX9, SLT2, DFR1, MRPL33, PKP1, NAM9, SYM1, MRX4, GIP3, HXT10,
NUP2, GRX5, MSH1, HSF1, NIT3, LCL3, MRPL8, PET100, TIM23, QCR10, MRPL35, PET111, TIF4631, SDH3, MRP2, JAC1, HXT7, TGL2, APE2, VRG4, VAR1, RQT4, PYK2, AGC1, YGR266W,
ARH1, RAD23, YEL067C, MRS1, ACO1, PET9, PET309, RSM22, ISD11, ATP2, MSP1, BAT2, PUS5, MMF1, MIA40, MCY1, TRZ1, GPB2, PIF1, URA2, TOM7, AAC1, FAA1, ILV3, BPH1,
RSM19, MIC10, AIM25, RPO41, MCP1, YJU3, CIT1, UGA1, MRX7, MBF1, CIT2, MRPL49, MRP1, IDH2, ATM1, RSM10, IDP1, YER076C, BI4, PNG1, MSR1, DNF1, TOM40, MRX14, CRC1,
XDJ1, MGR3, YMC1, HSP78, KGD4, COX7, MSM1, KOG1, MRPL32, TIM18, BIO3, MRPL37, MRP20, PHB2, MDM38, COX20, COX6, TAZ1, HEM15, ALD6, RSP5, COX5A, PGK1, MRPL24, HTS1,
COX2, HXK2, MDM32, PDX1, MRPS12, TAM41, YML6, LEU4, PET191, OST4, REV7, TBS1, TTI1, RRG1, SHE9, PIS1, SDH8, MPC1, MRPL38, HSP60, CYC2, MDM34, CCL1, LRG1, JJJ1,
PRP43, FMC1, MNP1, MRPL10, YKL162C, SAT4, MGM101, ADE3, CCE1, CSR1, PUS9, BCH2, PTH2, IMO32, UTP23, MTQ1, DUG1, SCEI, LIP2, UPS1, GSY1, VPS1, ISU1, EHT1, Q0255,
OM45, USB1, PDR5, ATG7, PMA2, ATG33, ZRG8, YME1, DMO2, TIM13, ECM18, ATO3, THI74, GPA2, ERV1, YAT1, MSF1, YSA1, COX13, PTH1, GCN1, ZEO1, SUR7, YLF2, NGL1,
RSM25, STB4, LAP3, MPF1, MEF1, NNR1, SAM37, LSC1, FKS1, RDL2, MGE1, AIM34, SPT5, MRPL27, TUM1, INA17, GCD7, DLD2, YAT2, AIM19, NUC1, OMS1, LSB3, DBP2, GEP7,
AXL1, ARG7, CQD2, UNG1, PET127, ECM19, MDL1, MRP51, PSP1, TOM6, FMP41, APJ1, ISA2, STP4, VMR1, MIC27, MYO4, MRPL13, CCS1, EIS1, ACO2, HEM14, MPA43, TCM62, SMK1,
PUT7, MRPL39, YML133C, COQ2, CIN8, PHB1, RIM1, FOL1, YMC2, OM14, ORT1, MRP35, PRX1, TPI1, HEM1, MTG1, FMP33, HXT6, CAT5, CIS1, CBF1, TAO3, TEL1, AIM39, VPS13,
ADY2, CAF4, SWC3, MMO1, SCL1, RPN11, OCT1, ERP6, NOP14, GOR1, CCM1, TAH18, TIM12, CTF18, ARO3, NDI1, SHH3, YIA6, SLM3, FMP46, STF1, MDM36, RSM24, TRR1, ALD5,
COQ8, HAL9, MAM33, CBS2, TDA3, LAG2, MRS2, SDH4, JID1, COS111, TIM17, SPR6, MTM1, PUT2, YIL060W, ZIM17, ICP55, PDB1, ATP10, POM152, HAP1, MDM30, TYS1, FMP16, PAM16,
PSK2, FUN14, DNM1, MCT1, SDH9, RPS18B, MRX11, MBA1, YKR070W, SAP185, MRP21, FUS3, INA22, COQ5, RAT1, FMT1, FMP40, PET112, CYR1, MRP7, IMG1, MET3, MSC6, LEU5, MEC1,
HYP2, PRP19, MIG2, PGS1, TIM9, CFT1, OXA1, KGD1, PPA2, SUV3, PET494, LPD1, NAT1, NCE102, DCK1, MRS4, GCV2, AIM17, GLO4, PPM2, AIM11, DOC1, RPC34, ALD4, MRPL3,
MMT2, COX12, SEN2, ATG27, MRX16, SPC105, MRE11, TOM71, COX26, MDH1, TCD1, NIF3, COX4, ESBP6, NCA2, KIP2, UBP16, SUC2, ATP16, COQ3, MIS1, LAS1, PIM1, RAD27, PIC2,
SDH7, POL1, TOF2, YIM1, COQ4, PTC5, SEN54, DML1, SOD1, CMC2, COX1, YNL320W, MOT1, COS7, HEM25, QRI5, AI5_ALPHA, ARP2, TRX1, FAB1, DIC1, COX3, AIM10, HER2, AIM22,
GET1, MAE1, PDA1, ODC2, SSC1, NCP1, SMC2, COX8, SPG1, INH1, MDJ1, LSC2, MIC26, COX11, OPY1, CYB2, AIM41, CSF1, PUS2, SDH2, SAL1, FZO1, COT1, MPC3, MRX21,
RTN1, MCD1, MGR2, RTC2, UTP10, BAT1, RAX2, PIB2, YGL230C, HST4, BIO2, SCM4, FAT3, YNL208W, BMS1, NUM1, MSY1, GPM1, MOD5, LAM1, RSM26, MGM1, RSF1, ACP1, ATP20,
LYS12, VPS54, RIP1, CYT1, OYE2, YDR341C, AIM46, PNT1, MRPL50, NFS1, MRPL31, KHA1, AAT1, ATP4, MRX9, ACK1, NCS6, SAC1, YBL111C, FUN12, RRG7, RPO21, ATG9, TUF1, IDP3,
PUS6, ZUO1, TIM21, ELG1, FKS3, ERP1, COB, AFG3, IMA1, TOP2, ATP12, TRM1, IRS4, SSQ1, ATP7, KGD2, NTG1, RAS2, KAR5, GRS1, GNP1, MRPS9, MRPS5, MRPL51, SOD2,
RMD9, OAR1, THS1, GUT2, ABF2, NFU1, PBP1, YPT31, COA3, AI5_BETA, RRF1, PET123, QCR9, MRM2, GCV1, TIM44, CAT2, MNE1, PMA1, SAM50, DPM1, TES1, NUT1, UPS3, SYH1,
AI1, MDM12, AHP1, MRPL23, UPS2, SCO2, CCW14, ICL2, ATP15, ACC1, SHY1, PET130, APN1, ILV1, HFA1, RSM7, ATP6, MDL2, REA1, TOR2, COG7, CHA1, FMP52, CYS4, TOH1,
MRH1, ENA2, HNT2, ISA1, TNA1, AFG1, COQ9, GLE1, FMP10, MRP49, IMG2, CPR3, CIT3, SHH4, YME2, PDR18, ALO1, MRH4, YPT11, MCX1, RIM2, IRC20, ARG5, ECM16, GLR1,
IRA1, VPS73, DLD1, TRR2, GPD1, OPI3, SOV1, STE23, BAP3, SDH1, YNL195C, YJL113W, FSF1, RSM27, ERG9, MET7, ROT2, MDM35, ISC1, HMI1, RNR3, REV1, DOA4, EHD3, MRS3,
HSP26, COX23, SLS1, SNF1, HER1, MIC19, RRG9, MRP4, MDV1, PSD1, MRPS35, CBP1, AGX1, ENO1, MCR1, RML2, YTA12, MSS51, PHR1, IDH1, CBR1, COX15, MAS2, FUM1, COQ1,
ARG8, MIP1, YCK1, IRC3, EFR3, MPC2, MRX3, GCV3, MIC12, TMA19, LAM4, ENV9, ADH4, PAD1, PXP2, YDR061W, PFK2, ESP1, NOC2, FRD1, MRPL6, YSC83, POR2, RPS24A, COA1,
LEU9, YFH1, IMP1, RHO1, LOS1, FRE5, GAS1, FMN1, NSR1, SHM1, COX14, HSC82, AIM45, FMP45, SYG1, AEP1, YCP4, COQ11, VAS1, MRPL22, PTC6, RCF2, DIS3, ILV5, SPT7,
GUT1, CHD1, YNK1, GDB1, TRX3, FAS2, ECM33, GRX2, BEM1, NAT2, GDH2, CYT2, RSM23, MHR1, ERG10, GYP1, CDC48, PDH1, PET20, LSP1, CYC7, YJL043W, HSP10, ARC18, HXT14,
ADK1, YLR001C, FAU1, ILV6, HYR1, ACS1, FIS1, ATP19, MPM1, YJR098C, SYT1, YHM2

Gene set: mitochondrion (GO:0005739)
